# triokinase activity

Organism: Homo sapiens
Source: Gene Ontology annotations
Aspect: molecular function
Evidence codes: IDA direct assay; IEA electronic annotation

Catalysis of the reaction: D-glyceraldehyde + ATP = D-glyceraldehyde 3-phosphate + ADP + 2 H+.

Genes annotated directly (1):
- TKFC (triokinase and FMN cyclase): enables, IDA PMID:32004446; IDA PMID:4688871; IEA

Identifier: GO:0050354
Parent terms: is a kinase activity; is a phosphotransferase activity, alcohol group as acceptor
